Organism: Homo sapiens
Source: Orphanet rare diseases and associated genes

Associated genes (1):
- PLP1 (proteolipid protein 1): disease-causing germline mutation(s), PMID:20301361

Disease: Pelizaeus-Merzbacher disease, classic form
The classic form of Pelizaeus-Merzbacher disease (PMD) is the infantile form of PMD.
Identifier: ORPHA:280219
Parent terms: is a Pelizaeus-Merzbacher disease
